# intestinal absorption

Organism: Homo sapiens
Source: Harmonizome dataset GO Biological Process Annotations 2015
Set type: biological process

Any process in which nutrients are taken up from the contents of the intestine. (Gene Ontology, GO_0050892)

Genes (18):
- ABCG5 (ATP binding cassette subfamily G member 5)
- ABCG8 (ATP binding cassette subfamily G member 8)
- ACO1 (aconitase 1)
- ADRA2A (adrenoceptor alpha 2A)
- AKR1C1 (aldo-keto reductase family 1 member C1)
- F11R (F11 receptor)
- FABP1 (fatty acid binding protein 1)
- GCNT3 (glucosaminyl (N-acetyl) transferase 3, mucin type)
- IREB2 (iron responsive element binding protein 2)
- LDLR (low density lipoprotein receptor)
- MOGAT2 (monoacylglycerol O-acyltransferase 2)
- NPC1L1 (NPC1 like intracellular cholesterol transporter 1)
- PNLIP (pancreatic lipase)
- SLC26A6 (solute carrier family 26 member 6)
- SLC5A1 (solute carrier family 5 member 1)
- SOAT2 (sterol O-acyltransferase 2)
- TJP2 (tight junction protein 2)
- VDR (vitamin D receptor)

Link: http://amigo.geneontology.org/amigo/term/GO:0050892
